Regulator: SNAI1 (snail family transcriptional repressor 1)
Organism: Homo sapiens
Source: RegNetwork

Targets (17):
CTDSP2 GSK3B VDR CTDSPL CDH2 TGFBR1 CTDSP1 FN1 HBEGF FGFR1 CXADR PEBP1 CLDN3 TGFBR2 SNAI1 THBS1 CDH1
